Organism: Mus musculus
Source: Rat Genome Database disease ontology annotations
Evidence codes: IMP mutant phenotype; ISO sequence orthology

Genes annotated directly (42):
- Npy (neuropeptide Y): ISO PMID:15800380
- Impa2 (inositol monophosphatase 2): ISO from CTD PMID:15557493
- Mmp9 (matrix metallopeptidase 9): ISO PMID:17529876
- Cacna1h (calcium channel, voltage-dependent, T type, alpha 1H subunit): ISO from ClinVar PMID:25741868
- Slc30a3 (solute carrier family 30 (zinc transporter), member 3): ISO from ClinVar
- Sin3a (SIN3 transcription regulator family member A): ISO from ClinVar PMID:28492532
- Gabrg2 (gamma-aminobutyric acid type A receptor, subunit gamma 2): ISO from CTD PMID:25362483; ISO from ClinVar PMID:25741868
- Stx1b (syntaxin 1B): ISO from CTD PMID:25362483
- Scn2a (sodium channel, voltage-gated, type II, alpha): ISO from CTD PMID:25344690; ISO from ClinVar PMID:25741868
- Nf1 (neurofibromin 1): ISO from ClinVar PMID:10678181
- Slc6a8 (solute carrier family 6 (neurotransmitter transporter, creatine), member 8): ISO from ClinVar PMID:15154114
- Pcdh19 (protocadherin 19): ISO from ClinVar PMID:25741868
- Smpd4 (sphingomyelin phosphodiesterase 4): ISO from ClinVar PMID:25741868
- Il1b (interleukin 1 beta): ISO PMID:16393156
- Tnfrsf1a (tumor necrosis factor receptor superfamily, member 1a): ISO from ClinVar PMID:25741868
- Il1rn (interleukin 1 receptor antagonist): ISO PMID:16393156
- Hcn1 (hyperpolarization activated cyclic nucleotide gated potassium channel 1): ISO PMID:15837575
- Ano3 (anoctamin 3): ISO from CTD PMID:25344690
- Scn1a (sodium channel, voltage-gated, type I, alpha): ISO from ClinVar PMID:11940708; ISO PMID:20410126; ISO from CTD PMID:21480876 | susceptibility, ISO PMID:20410126
- Casp12 (caspase 12): ISO PMID:18675883
- Ryr2 (ryanodine receptor 2, cardiac): ISO from ClinVar PMID:25741868
- Actb (actin, beta): ISO PMID:23237195
- Arid1b (AT-rich interaction domain 1B): ISO from ClinVar PMID:23815551
- Ush2a (usherin): ISO from ClinVar PMID:10729113
- Galc (galactosylceramidase): ISO from ClinVar PMID:23462331
- Hcn2 (hyperpolarization-activated, cyclic nucleotide-gated K+ 2): ISO PMID:15837575; ISO from ClinVar PMID:25741868
- Cacna1a (calcium channel, voltage-dependent, P/Q type, alpha 1A subunit): ISO from ClinVar PMID:25741868
- Nrg1 (neuregulin 1): ISO PMID:16690933
- Cltc (clathrin heavy chain): ISO from ClinVar PMID:25741868
- Mtor (mechanistic target of rapamycin kinase): ISO from ClinVar PMID:25741868
- Dyrk1a (dual-specificity tyrosine phosphorylation regulated kinase 1a): susceptibility, IMP PMID:29223763
- Gm24407 (predicted gene, 24407): ISO from ClinVar PMID:25741868
- Rps6ka3 (ribosomal protein S6 kinase A3): ISO from ClinVar PMID:25741868
- Scn1b (sodium channel, voltage-gated, type I, beta): ISO from CTD PMID:25362483
- Nsd1 (nuclear receptor-binding SET-domain protein 1): ISO from ClinVar PMID:12464997
- Oca2 (oculocutaneous albinism II): ISO from ClinVar PMID:23010199
- Avp (arginine vasopressin): ISO PMID:12438923
- Got1 (glutamic-oxaloacetic transaminase 1, soluble): ISO PMID:24373994
- Got2 (glutamatic-oxaloacetic transaminase 2, mitochondrial): ISO PMID:24373994
- Ryr1 (ryanodine receptor 1, skeletal muscle): ISO from ClinVar PMID:25741868
- Scn8a (sodium channel, voltage-gated, type VIII, alpha): ISO from ClinVar PMID:23708187
- Ptpn11 (protein tyrosine phosphatase, non-receptor type 11): ISO from ClinVar PMID:11992261

Further genes annotated to more specific terms (7):
Adgrv1, Slc32a1, Gabrd, Scn9a, Atp6v0c, Cpa6, Ano4

Disease: Febrile Seizures
Seizures that occur during a febrile episode. It is a common condition, affecting 2-5% of children aged 3 months to five years. An autosomal dominant pattern of inheritance has been identified in some families. The majority are simple febrile seizures (generally defined as generalized onset, single seizures with a duration of less than 30 minutes). Complex febrile seizures are characterized by focal onset, duration greater than 30 minutes, and/or more than one seizure in a 24 hour period. The likelihood of developing epilepsy (i.e., a nonfebrile seizure disorder) following simple febrile seizures is low. Complex febrile seizures are associated with a moderately increased incidence of epilepsy. (From Menkes, Textbook of Child Neurology, 5th ed, p784)
Identifier: DOID:9007956
Synonyms: COMPLEX FEBRILE SEIZURES; Febrile Convulsion; Febrile Convulsions; Febrile Convulsion Seizure; Febrile Convulsion Seizures; Febrile Fit
Parent terms: is a epilepsy
Child terms with annotated genes: generalized epilepsy with febrile seizures plus (10); familial febrile seizures (6)
